microRNA set: arsenate reductase (glutaredoxin) activity (GO:0008794)
Species: Homo sapiens
Database: miEAA, GO Annotations indirect mature

microRNAs (46):
hsa-miR-1266-5p, hsa-miR-1277-5p, hsa-miR-190a-3p, hsa-miR-203a-3p, hsa-miR-20b-3p, hsa-miR-2114-5p, hsa-miR-214-5p, hsa-miR-223-5p, hsa-miR-24-3p, hsa-miR-26b-5p, hsa-miR-297, hsa-miR-3163, hsa-miR-3662, hsa-miR-3664-3p, hsa-miR-371a-5p, hsa-miR-371b-5p, hsa-miR-373-5p, hsa-miR-383-3p, hsa-miR-410-3p, hsa-miR-4282, hsa-miR-4433a-3p, hsa-miR-4518, hsa-miR-4695-5p, hsa-miR-4698, hsa-miR-4753-5p,
hsa-miR-4768-3p, hsa-miR-5011-5p, hsa-miR-511-3p, hsa-miR-5189-3p, hsa-miR-548aa, hsa-miR-548ap-3p, hsa-miR-548as-3p, hsa-miR-548at-3p, hsa-miR-548ay-3p, hsa-miR-548t-3p, hsa-miR-5588-3p, hsa-miR-564, hsa-miR-567, hsa-miR-5690, hsa-miR-6078, hsa-miR-6083, hsa-miR-616-5p, hsa-miR-665, hsa-miR-6867-5p, hsa-miR-7977, hsa-miR-8063
